microRNA set: desmosome organization (GO:0002934)
Species: Homo sapiens
Database: miEAA, GO Annotations indirect mature

microRNAs (37):
hsa-miR-222-3p, hsa-miR-8485, hsa-miR-15b-5p, hsa-miR-544a, hsa-miR-1-3p, hsa-let-7f-1-3p, hsa-miR-9-5p, hsa-miR-556-3p, hsa-miR-98-3p, hsa-miR-944, hsa-miR-8064, hsa-miR-186-5p, hsa-miR-5589-3p, hsa-miR-494-3p, hsa-miR-124-3p, hsa-miR-300, hsa-let-7e-5p, hsa-miR-215-3p, hsa-let-7f-2-3p, hsa-miR-1185-2-3p, hsa-miR-16-5p, hsa-miR-381-3p, hsa-miR-6760-3p, hsa-miR-4789-5p, hsa-miR-34a-5p,
hsa-miR-510-3p, hsa-let-7a-3p, hsa-miR-4666a-3p, hsa-miR-30a-5p, hsa-miR-744-5p, hsa-miR-603, hsa-miR-155-5p, hsa-let-7b-3p, hsa-miR-1185-1-3p, hsa-let-7b-5p, hsa-miR-5700, hsa-miR-126-5p
